Organism: Homo sapiens
Source: Harmonizome dataset COMPARTMENTS Text-mining Protein Localization Evidence Scores
Set type: cellular component
Association: protein-cellular component associations from automated text-mining of biomedical literature
Measurement: association by text-mining

Genes (73):
EGFL6, C12orf57, TRPC4AP, RAB42, KCNV2, EFS, UST, DGKQ, NR1D2, DPP6, ACAN, CHST3, PERP, LST1, RIMS1, IVD, PRPF3, RPGR, POU2F1, PRPH2, C1QTNF5, DGKA, SOX5, NR2E3, SEPTIN4,
SOX6, ADAMTS3, CGA, KRT38, GJA8, ZFYVE9, LAX1, UBR5, DDX6, ACSL1, FNDC1, PRIMA1, TXNL4B, AGAP2, ABCA4, ADAMTS4, KRT15, CARD10, IL26, TECTA, HTRA1, RPIA, SEPTIN7, EMILIN2, FTL,
CARD16, FTH1, RBP3, MMP3, GUCA1A, PDE5A, LUM, BGN, B3GAT1, VIP, IRF6, NPPB, TNFAIP2, SCP2, THBS3, RAN, CDK13, SERPINB6, IL33R, KRTAP1-1, GJA1, PTCH1, RICTOR

Set: cortical layer of collagen and cuticulin-based cuticle extracellular matrix
The cuticle layer that lies directly beneath the lipid-containing epicuticle. The cortical layer contains collagens and insoluble, non-collagenous cuticulins and is characterized by a distinct annular pattern consisting of regularly spaced annular ridges delineated by annular furrows. An example of this component is found in Caenorhabditis elegans. (Gene Ontology, GO_0060106)
